# monosaccharide transmembrane transport

Organism: Homo sapiens
Source: Harmonizome dataset GO Biological Process Annotations 2025
Set type: biological process
Association: gene-biological process associations from curated gene annotations
Measurement: association by literature curation

Genes (15):
SLC5A2 SLC2A8 SLC5A1 SLC5A9 SLC5A3 SLC50A1 SLC45A3 SLC2A11 SLC2A6 SLC2A9 SLC23A1 SLC2A12 SLC5A10 SLC2A7 SLC2A10

Link: http://amigo.geneontology.org/amigo/term/GO:0015749
